Organism: Homo sapiens
Source: Enrichr library PhenGenI Association 2021
Set type: genes mapped to variants associated with a trait
Resource: https://www.ncbi.nlm.nih.gov/gap/phegeni

Genes (17):
TMEM248P1 CPA6 SALL2 RNF6 H3Y1 METTL3 RXRA RPL36AP21 RBM48P1 DMRT2 DMRT3 SMOC2 DACT2 PREX2 RPS2P38 LUZP2 RNU6ATAC

Gene list: Homoharringtonine
